# 2'-Deoxyuridine 5'-diphosphate

Organism: Homo sapiens
Source: DSigDB
Evidence: text mining of abstracts

Genes named with it (1):
- DUT (deoxyuridine triphosphatase): PMID 21831832, 21358047, 21733847, 23201394, 23201394
